microRNA set: negative regulation of membrane permeability (GO:1905709)
Species: Mus musculus
Database: miEAA, GO Annotations indirect mature

microRNAs (5):
- mmu-miR-15a-5p
- mmu-miR-17-5p
- mmu-miR-19b-3p
- mmu-miR-301b-3p
- mmu-miR-324-3p
